# UFM1 conjugating enzyme activity

Organism: Danio rerio
Source: Gene Ontology annotations
Aspect: molecular function
Evidence codes: IEA electronic annotation; ISS sequence or structural similarity

Isoenergetic transfer of UFM1 from one protein to another via the reaction X-UFM1 + Y = Y-UFM1 + X, where both the X-UFM1 and Y-UFM1 linkages are thioester bonds between the C-terminal amino acid of UFM1 and a sulfhydryl side group of a cysteine residue.

Genes annotated directly (1):
- ufc1 (ubiquitin-fold modifier conjugating enzyme 1): enables, IEA; ISS

Identifier: GO:0061657
Parent terms: is a ubiquitin-like protein conjugating enzyme activity; is a UFM1 transferase activity
